# regulation of mitotic cell cycle

Organism: Candida tropicalis MYA-3404
Source: Gene Ontology annotations
Aspect: biological process
Evidence codes: IEA electronic annotation

Any process that modulates the rate or extent of progress through the mitotic cell cycle.

Genes annotated directly (3):
- CLB2 (B-type cyclin): acts upstream of or within, IEA
- CLB4 (B-type cyclin): acts upstream of or within, IEA
- SOL1 (Sol1p): acts upstream of or within, IEA

Further genes annotated to more specific terms (18):
MAD2, BUB2, CDC14, CDC23, MPS1, AHR1, HOG1, MFALPHA, HMO1, CTRG_00903, SGO1, CTRG_00743, CTRG_03964, CTRG_02816, DBF2, MMS21, SFP1, CDH1

Identifier: GO:0007346
Synonyms: mitotic cell cycle modulation; mitotic cell cycle regulation; modulation of mitotic cell cycle progression; regulation of mitotic cell cycle progression; regulation of progression through mitotic cell cycle
Parent terms: is a regulation of cell cycle
Regulates: regulates mitotic cell cycle
Child terms with annotated genes: regulation of mitotic nuclear division (7); negative regulation of mitotic cell cycle (10); positive regulation of mitotic cell cycle (1); regulation of mitotic cell cycle phase transition (16)
